Organism: Caenorhabditis elegans
Source: WormEnrichr library GO Molecular Function AutoRIF Predicted zscore
Set type: genes predicted for the term from their co-expression with genes already linked to it

Genes (200):
unc-18 mgl-2 nhr-1 F32B5.7 pitp-1 clip-1 hlh-30 K05F1.6 hda-4 kin-1 glc-3 ZK265.7 Y54G2A.26 lgc-56 nep-21 dyc-1 F28E10.1 pkc-1 unc-13 W05H12.1 camt-1 pde-3 nep-11 unc-77 T28D6.5
lgc-39 gpcp-1 rimb-1 arrd-17 madd-4 sad-1 tbc-8 clh-2 unc-80 dlk-1 kcnl-1 nlg-1 ptl-1 F10E7.9 nhr-157 ilcr-1 unc-64 rga-6 F54G2.1 sng-1 qui-1 pdfr-1 mfsd-6 unc-10 olrn-1
seb-3 cab-1 npr-2 rab-3 egl-2 unc-17 ptp-3 gbb-1 tmc-1 rgs-6 glb-24 aex-3 rhgf-1 glb-25 dgk-5 unc-14 sem-4 lad-2 fmil-1 cest-19 inx-1 eat-4 pde-1 mec-1 C03H5.6
atln-2 dgk-3 tag-180 ZC581.9 unc-1 jnk-1 unc-73 bug-1 glr-5 shl-1 frm-3 dmsr-8 unc-43 cla-1 T12A7.2 unc-49 npr-3 sol-1 prhg-1 tpa-1 twk-2 egl-19 mpz-1 nhr-88 C26D10.6
gpa-3 gar-3 nrx-1 unc-31 cpna-5 che-12 lim-9 abts-3 amt-3 pde-4 trp-2 lev-10 gar-1 pghm-1 K09F5.6 zfh-2 bam-2 unc-9 tax-6 syd-1 Y47A7.2 daf-5 gpa-7 nca-2 gfrl-1
T13H5.1 H01G02.3 sipa-1 dyn-1 plc-1 cal-4 tbc-16 nlp-8 lin-14 ubc-17 arrd-6 acy-1 trp-1 jip-1 unc-36 gar-2 cfi-1 unc-104 nssp-70 cha-1 kcc-2 mgl-3 rbf-1 trk-1 DH11.5
cdka-1 H10E21.5 F21D12.3 dop-5 unc-41 M02E1.1 arcp-1 klu-1 pef-1 tom-1 aat-5 unc-79 unc-2 marc-5 kvs-3 kin-2 nrsn-1 nhr-40 jph-1 dmsr-1 avr-14 pll-1 hif-1 lgc-46 C29H12.6
unc-7 ida-1 ccb-1 lec-3 xbx-5 egl-8 dgk-1 dop-2 sul-2 slo-1 nep-26 ncx-4 snt-4 T28D6.4 unc-103 frm-8 kin-29 spv-1 unc-16 ckr-2 cah-6 snt-1 F54E4.3 M03C11.1 rpy-1

Set: calmodulin-dependent protein kinase activity (GO:0004683)
